CREB3L4 (cAMP responsive element binding protein 3 like 4)
Homo sapiens, ChEA3 tissue library, skin

Content: genes co-expressed with the factor in samples of this tissue

Co-expressed genes (300):
TMEM258, NTPCR, GLS2, RPL19P18, MED28P4, ATP5MC2, RAB19, RBM4, SSR4, ERVMER34-1, ZC4H2, FXYD4, GOLT1A, MKRN2OS, C10orf95, SYNGR4, UQCC2, SRSF7, RPS26P8, NDUFB9, KRTCAP2, TMEM208, CCDC51, MTND5P28, IFITM1,
CIAPIN1, RP11-462H3.2, RP11-208G20.2, BEX5, MRPL2, MCRS1, ACTG1P18, IFI27L1, PGAM1P9, NDUFA7, WDR83OS, RPP25L, RPS19, PYHIN5P, ERAL1, SMIM22, POLR2G, DUTP6, TIMM17B, POLR1C, AP1M2, RANGRF, MRPL27, TRMT112, ATP6V1F,
RSPO2, ATP5MC1, CCDC163, RNF5, SNU13, COX6A1, AP000349.1, AP000349.2, DUSP13B, DHX58, RXFP1, WDR54, KRTCAP3, TMEM125, SLC50A1, PRDX2, ELOB, RPS26P47, GSTZ1, MRPL24, MRPL49, NOP10, RP11-26H16.4, BOLA2B, H2BC20P,
SF3B5, PDCD2L, LAMTOR2, RPL12P14, DBF4B, SLC13A3, POLR2I, BEX2, DDB2, RPL7AP12, SLC37A4, NBDY, ROMO1, SOCS5P4, COA4, MPI, EIF6, HMGCL, RNF113A, ACY1, TPI1, SLC25A19, EIF3K, PSENEN, SUGCT,
MRPS18A, POLR2F, SYS1-DBNDD2, MIF4GD, ZP4, NR2C2AP, NDUFB10, DHPS, PMS2P2, BSCL2, AAAS, IQCH, FBXO16, TMEM256, NSMCE1, UBE2L6, RASL11B, CAMP, RPL36P18, PRPH, SYCE3, SMIM26, EMG1, PSMC4, APOBEC3H,
RPP21, ATP5ME, PRR13, CLP1, OTUB1, RPA2, POLR2H, MEA1, TMEM253, CH507-42P11.2, FMC1, STYXL1, COA3, DGUOK, RAE1, RABEPK, COX14, DQX1, ZNF576, SOX4, CHEK2, ARPIN-AP3S2, M1AP, ECE2, RDM1,
C11orf98, CIAO2B, SNRPN, ELP5, CEP85, POLR1H, BCAP31, ITLN2, ZP3, NDUFC1, SNX11, CHMP4A, RPS26, CPSF4, NDUFA3, PPIE, TMA7, NDUFA13, RNF181, COPZ1, SSBP1, SIRPB2, BANF1, FAM131B, MRPL18,
CACNG5, MPV17L2, DPCD, SNRPF, CCDC192, PRDX5, SNRPD2, TMEM205, IFT43, ERP29, DASS-161H22.6, RP11-544M22.13, NMRAL1, EXOSC1, SURF1, HAX1, ATP6V1G2-DDX39B, APEX2, MRPL22, RP3-461F17.3, SDHAF4, UQCR10, POLR3K, SST, MRPL46,
ZNF589, TARS2, PAFAH1B3, PSME1, RPL13AP25, RABGGTA, EXOSC5, SHLD1, ERI3, NOP16, TPI1P1, H2BC19P, NPM3, AKR1A1, RP11-373E16.1, ELP6, ZNF691, MSTO1, AHCY, IGSF1, AASS, NDUFS8, STOML2, ORMDL2, PUDPP1,
FGFR4, RPUSD3, CCDC167, MRPS18B, INTS9, AUP1, LETMD1, PIH1D1, MRPS21, NANS, OSCP1, NDUFB4, SMPDL3B, EHMT2, IMPDH2, CDK5RAP1, FKBP6, SPACA5, PSMB3, PDRG1, CTNNBL1, PCGF1, NUDT5, WDR83, TRHR,
ZNF846, BTG4, PPCDC, TRAPPC2L, PPIB, NARF, ZNF695, CALR3, PSMB1, SCNM1, NUP93, EDEM2, CCNB1IP1, COX8A, LAMTOR1, PIF1, NDUFS3, LSM2, C6orf52, MED18, MRPS17, RP11-81A22.5, TMEM179B, COX5B, C19orf53,
GET3, TSTD1, POLM, TRIML2, RP11-93H10.1, CHCHD1, COMMD9, RP11-402G3.3, TP53, PPIH, ECH1, TMEM9, NIPSNAP1, TDRKH, AC024592.12, SERF2, COMMD1, HDDC3, RP13-650G11.1, TIMM10, TWNK, SELENOW, STT3A, RP11-554D14.3, RPS3
